GOBP_POSITIVE_REGULATION_OF_DEPHOSPHORYLATION
Homo sapiens, MSigDB 2026.2.Hs, GO biological process

positive regulation of dephosphorylation

Exact source: GO:0035306

Members (5):
ADORA1, BMP2, CHP2, MTMR9, SRC
